Organism: Homo sapiens
Source: DisGeNET, all sources
Class: Neoplastic Process

Score below 0.1, mostly text-mined (22):
PARP1, CD34, CTLA4, ACE, GBA1, GFAP, H2AX, IDH1, IDH2, MCL1, MGMT, PHEX, SATB1, CCL4, SOD1, SP1, THPO, TPO, RTEL1, RETN, COPD, PRB2

Disease: Refractory Thrombocytopenia
UMLS: C2826321
